GO term: positive regulation of monocyte chemotaxis
Species: Xenopus tropicalis
Database: Gene Ontology annotations
Description: Any process that increases the frequency, rate, or extent of monocyte chemotaxis.
Identifier: GO:0090026
Parent terms: is a positive regulation of leukocyte chemotaxis; is a positive regulation of mononuclear cell migration; is a regulation of monocyte chemotaxis
Regulates: positively regulates monocyte chemotaxis
Aspect: biological process
Evidence codes: IEA electronic annotation

Genes annotated directly (1):
- ccr2 (chemokine (C-C motif) receptor 2): acts upstream of or within, IEA
